Organism: Escherichia coli K-12
Source: Gene Ontology annotations
Aspect: molecular function
Evidence codes: EXP inferred from experiment

Genes annotated directly (1):
- ghxP (guanine/hypoxanthine transporter GhxP): enables, EXP PMID:24169576

Further genes annotated to more specific terms (7):
adeP, adeQ, ghxQ, uacT, xanP, xanQ, ybbY

GO term: purine nucleobase transmembrane transporter activity
Enables the transfer of purine nucleobases, one of the two classes of nitrogen-containing ring compounds found in DNA and RNA, from one side of a membrane to the other.
Identifier: GO:0005345
Synonyms: purine base transmembrane transporter activity
Parent terms: is a nucleobase transmembrane transporter activity
Child terms with annotated genes: adenine transmembrane transporter activity (2); guanine transmembrane transporter activity (2); xanthine transmembrane transporter activity (4)
